# acetylcholine receptor signaling pathway

Organism: Canis lupus familiaris
Source: Gene Ontology annotations
Aspect: biological process
Evidence codes: IBA biological aspect of ancestor; IEA electronic annotation

The series of molecular signals generated as a consequence of an acetylcholine receptor binding to one of its physiological ligands.

Genes annotated directly: involved in, IBA; IEA (8):
CHRNB2 CHRNA5 CHRNB3 LY6G6D CHRNA4 CHRNA6 LOC102154767 CHRNA2

Genes annotated directly: involved in, IEA (6):
- CHRM3 (cholinergic receptor muscarinic 3)
- CHRNA10 (cholinergic receptor nicotinic alpha 10 subunit)
- CHRNA9 (cholinergic receptor nicotinic alpha 9 subunit)
- CHRNA7 (cholinergic receptor nicotinic alpha 7 subunit)
- LY6H (lymphocyte antigen 6 family member H)
- LYPD1 (LY6/PLAUR domain containing 1)

Genes annotated directly: involved in, IBA (9):
A0A8I3NJ68 CHRNA1 CHRNA3 CHRNB1 CHRNB4 CHRND CHRNG LY6E PSCA

Further genes annotated to more specific terms (10):
GNAQ HRH3 CHRM4 CHRM2 GNA11 HRH4 CHRM5 PRKCB CHRM1 RGS10

Identifier: GO:0095500
Synonyms: acetylcholine receptor signalling pathway
Parent terms: is a postsynaptic signal transduction; part of cellular response to acetylcholine
Child terms with annotated genes: G protein-coupled acetylcholine receptor signaling pathway (11)
